ABCC1 (Homo sapiens): relations recorded in MSigDB transcription factor motif sets

ABCC1 has its expression controlled by E4F1; FOXO4; SP1.